GO term: negative regulation of B cell differentiation
Species: Canis lupus familiaris
Database: Gene Ontology annotations
Description: Any process that stops, prevents, or reduces the frequency, rate or extent of B cell differentiation.
Identifier: GO:0045578
Synonyms: down regulation of B cell differentiation; down-regulation of B cell differentiation; downregulation of B cell differentiation; negative regulation of B lymphocyte differentiation; negative regulation of B-cell differentiation; negative regulation of B-lymphocyte differentiation
Parent terms: is a regulation of B cell differentiation; is a negative regulation of lymphocyte differentiation; is a negative regulation of B cell activation
Regulates: negatively regulates B cell differentiation
Aspect: biological process
Evidence codes: IEA electronic annotation

Genes annotated directly (1):
- SFRP1 (secreted frizzled related protein 1): involved in, IEA
